Organism: Homo sapiens
Source: DisGeNET, all sources
Class: Finding

Score 0.1 to 0.3 (34):
FOXL2 CFTR ESR1 FMR1 FSHR NR5A1 HSD17B4 LHCGR POLA1 SRY TAF4B WT1 XRCC2 BMP15 STAG3 SPIDR PSMC3IP SYCP3 DHH TEX15 TEX14 TEX11 MRPS22 NUP107 FANCM
CDH23 ZMYND15 SYCE1 TDRD9 HFM1 MEIOB KLHL10 NANOS1 SOHLH1

Disease: Increased circulating gonadotropin level
UMLS: C1862265
